Transcription factor: Zfp748 (zinc finger protein 748)
Species: Mus musculus
Database: DoRothEA, low-confidence levels D and E
Confidence scale: A (highest, curated) to E (lowest, predicted from motifs or co-expression)

Confidence E, positive mode of regulation (210):
1600012H06Rik, 4930453N24Rik, 6030458C11Rik, Abraxas2, Adnp, Aggf1, AI597479, Airim, Akap10, Ankrd49, Ap3m1, Apc, Api5, Appl1, Asb7, Asnsd1, Aste1, Asxl2, AW549877, Bbs10, Bbs12, BC005537, Brap, Brox, Btf3l4,
Card6, Cbll1, Ccdc43, Cdc23, Cdc40, Cdk19, Cdkn2aip, Cep76, Champ1, Cnot7, Cnot8, Coil, Commd8, Cpsf3, Crnkl1, Cstf1, Ctr9, Cul2, Cyb5r4, D16Ertd472e, Dbr1, Dbt, Dclre1c, Dcph1, Ddx20,
Dis3, Dlat, Dnajb14, Dnajc14, Eif5, Elf1, Esco1, Etaa1, Exoc8, Fastkd3, Fbxl3, Fbxo28, Fbxo45, Gatc, Gcc1, Gmeb1, Golga5, Gpatch11, Gtf2e1, Gtf2h1, Gtf3c3, Gtf3c4, Gtpbp10, Helq, Homez,
Ifnar1, Ints10, Irak4, Jrkl, Kansl2, Kctd18, Kdm5a, Klhl20, Klhl28, Klhl8, Klhl9, Larp7, Llph, Lratd2, Lrif1, Manea, Mat2b, Mcmbp, Mettl18, Mfap3, Mkks, Mob1a, Mphosph10, Mrfap1, Msl2,
Mtdh, Mterf1a, Mterf1b, Mtf1, Mtif2, Ncbp2, Nemf, Nfxl1, Nkapd1, Noa1, Nol11, Nol8, Obi1, Palb2, Pank2, Parp4, Pdcl, Pdik1l, Pggt1b, Phax, Ppm1d, Ppp1r3d, Ppp4r3b, Prdm4, Psen1,
Psmd5, Ranbp6, Rbbp5, Resf1, Rest, Rfwd3, Rnf6, Rp2, Rpl7l1, Scyl3, Senp1, Sike1, Slc30a5, Slc30a6, Slu7, Smarcad1, Smc3, Smcr8, Snx2, Snx6, Socs6, Spast, Sprtn, Spty2d1, Taf5,
Tasor, Tdp2, Tfam, Tfb2m, Tfip11, Tgfbr2, Tgs1, Tigd2, Tmem184c, Tmem209, Tmx1, Topbp1, Topors, Trappc8, Trip11, Trmt5, Trpm7, Ttf1, Txndc12, Txndc9, Txnl4b, Upf2, Usf3, Usp1, Usp8,
Utp23, Utp25, Vcpip1, Virma, Vta1, Wdcp, Wdr53, Yipf5, Zbtb24, Zbtb6, Zc3h13, Zfp112, Zfp180, Zfp260, Zfp277, Zfp317, Zfp322a, Zfp39, Zfp398, Zfp518b, Zfp623, Zfp646, Zfp65, Zfp654, Zfp661,
Zfp78, Zfp780b, Zfp790, Zfp830, Zfy1, Zfy2, Zkscan3, Zkscan4, Zscan12, Zscan29
